Organism: Homo sapiens
Source: GTRD 20.06 (part 3 of 5)
Method: at least one ChIP-seq meta-cluster of the factor in the promoter, -1000 to +100 bp from the transcription start site

Bound genes, continued:
ENSG00000271099, ENSG00000271119, ENSG00000271190, ENSG00000271192, ENSG00000271216, ENSG00000271253, ENSG00000271298, ENSG00000271380, ENSG00000271423, ENSG00000271443, ENSG00000271484, ENSG00000271495, ENSG00000271500, ENSG00000271538, ENSG00000271576, ENSG00000271680, ENSG00000271714, ENSG00000271741, ENSG00000271849, ENSG00000271853, ENSG00000271855, ENSG00000271857, ENSG00000271888, ENSG00000271919, ENSG00000271938,
ENSG00000271949, ENSG00000272057, ENSG00000272081, ENSG00000272146, ENSG00000272172, ENSG00000272192, ENSG00000272195, ENSG00000272205, ENSG00000272259, ENSG00000272282, ENSG00000272384, ENSG00000272410, ENSG00000272438, ENSG00000272446, ENSG00000272459, ENSG00000272502, ENSG00000272556, ENSG00000272562, ENSG00000272645, ENSG00000272657, ENSG00000272662, ENSG00000272663, ENSG00000272677, ENSG00000272692, ENSG00000272710,
ENSG00000272721, ENSG00000272734, ENSG00000272741, ENSG00000272752, ENSG00000272762, ENSG00000272869, ENSG00000272888, ENSG00000272916, ENSG00000272921, ENSG00000272933, ENSG00000272969, ENSG00000272980, ENSG00000272994, ENSG00000273004, ENSG00000273015, ENSG00000273047, ENSG00000273049, ENSG00000273129, ENSG00000273137, ENSG00000273154, ENSG00000273155, ENSG00000273179, ENSG00000273189, ENSG00000273217, ENSG00000273249,
ENSG00000273269, ENSG00000273272, ENSG00000273297, ENSG00000273299, ENSG00000273341, ENSG00000273432, ENSG00000273537, ENSG00000273674, ENSG00000273724, ENSG00000273734, ENSG00000273784, ENSG00000273860, ENSG00000273961, ENSG00000274075, ENSG00000274086, ENSG00000274114, ENSG00000274154, ENSG00000274173, ENSG00000274212, ENSG00000274259, ENSG00000274269, ENSG00000274322, ENSG00000274381, ENSG00000274430, ENSG00000274547,
ENSG00000274562, ENSG00000274579, ENSG00000274717, ENSG00000274721, ENSG00000274760, ENSG00000274798, ENSG00000274823, ENSG00000275033, ENSG00000275069, ENSG00000275121, ENSG00000275130, ENSG00000275157, ENSG00000275294, ENSG00000275386, ENSG00000275406, ENSG00000275468, ENSG00000275515, ENSG00000275559, ENSG00000275613, ENSG00000275645, ENSG00000275942, ENSG00000275944, ENSG00000276089, ENSG00000276100, ENSG00000276116,
ENSG00000276141, ENSG00000276185, ENSG00000276206, ENSG00000276210, ENSG00000276302, ENSG00000276309, ENSG00000276386, ENSG00000276428, ENSG00000276528, ENSG00000276678, ENSG00000276718, ENSG00000276784, ENSG00000276805, ENSG00000276892, ENSG00000276991, ENSG00000277040, ENSG00000277072, ENSG00000277103, ENSG00000277108, ENSG00000277192, ENSG00000277324, ENSG00000277427, ENSG00000277444, ENSG00000277460, ENSG00000277466,
ENSG00000277509, ENSG00000277511, ENSG00000277602, ENSG00000277718, ENSG00000277737, ENSG00000277755, ENSG00000277828, ENSG00000277830, ENSG00000277922, ENSG00000277941, ENSG00000278013, ENSG00000278039, ENSG00000278041, ENSG00000278077, ENSG00000278144, ENSG00000278324, ENSG00000278333, ENSG00000278593, ENSG00000278773, ENSG00000278813, ENSG00000278861, ENSG00000278863, ENSG00000278893, ENSG00000278896, ENSG00000278901,
ENSG00000278922, ENSG00000278928, ENSG00000278952, ENSG00000278953, ENSG00000278972, ENSG00000278982, ENSG00000279014, ENSG00000279035, ENSG00000279048, ENSG00000279063, ENSG00000279066, ENSG00000279068, ENSG00000279114, ENSG00000279122, ENSG00000279125, ENSG00000279129, ENSG00000279135, ENSG00000279140, ENSG00000279174, ENSG00000279204, ENSG00000279205, ENSG00000279243, ENSG00000279250, ENSG00000279253, ENSG00000279259,
ENSG00000279300, ENSG00000279306, ENSG00000279329, ENSG00000279340, ENSG00000279369, ENSG00000279393, ENSG00000279409, ENSG00000279410, ENSG00000279422, ENSG00000279430, ENSG00000279446, ENSG00000279472, ENSG00000279489, ENSG00000279491, ENSG00000279498, ENSG00000279539, ENSG00000279584, ENSG00000279587, ENSG00000279599, ENSG00000279605, ENSG00000279609, ENSG00000279611, ENSG00000279620, ENSG00000279641, ENSG00000279689,
ENSG00000279691, ENSG00000279698, ENSG00000279708, ENSG00000279711, ENSG00000279742, ENSG00000279748, ENSG00000279775, ENSG00000279796, ENSG00000279799, ENSG00000279803, ENSG00000279840, ENSG00000279865, ENSG00000279877, ENSG00000279879, ENSG00000279884, ENSG00000279886, ENSG00000279901, ENSG00000279907, ENSG00000279909, ENSG00000279939, ENSG00000279955, ENSG00000279977, ENSG00000279983, ENSG00000279988, ENSG00000280022,
ENSG00000280032, ENSG00000280046, ENSG00000280053, ENSG00000280068, ENSG00000280110, ENSG00000280132, ENSG00000280136, ENSG00000280157, ENSG00000280166, ENSG00000280177, ENSG00000280194, ENSG00000280211, ENSG00000280229, ENSG00000280233, ENSG00000280303, ENSG00000280320, ENSG00000280338, ENSG00000280359, ENSG00000280379, ENSG00000280400, ENSG00000280401, ENSG00000280426, ENSG00000280440, ENSG00000280449, ENSG00000280537,
ENSG00000280560, ENSG00000280571, ENSG00000280607, ENSG00000280649, ENSG00000280671, ENSG00000280717, ENSG00000280734, ENSG00000280852, ENSG00000280890, ENSG00000280916, ENSG00000280987, ENSG00000281010, ENSG00000281126, ENSG00000281348, ENSG00000281656, ENSG00000281741, ENSG00000281808, ENSG00000281937, ENSG00000282199, ENSG00000282206, ENSG00000282682, ENSG00000282718, ENSG00000282827, ENSG00000282836, ENSG00000282840,
ENSG00000282996, ENSG00000283000, ENSG00000283142, ENSG00000283143, ENSG00000283162, ENSG00000283186, ENSG00000283201, ENSG00000283208, ENSG00000283224, ENSG00000283234, ENSG00000283263, ENSG00000283352, ENSG00000283411, ENSG00000283451, ENSG00000283515, ENSG00000283525, ENSG00000283528, ENSG00000283549, ENSG00000283563, ENSG00000283580, ENSG00000283590, ENSG00000283627, ENSG00000283635, ENTHD1, ENTPD1-AS1,
ENTPD2, ENTPD3-AS1, ENTPD4, ENTPD5, ENTPD6, ENTPD7, ENTR1, ENTREP3, ENY2, EOGT, EOLA2, EOLA2-DT, EOMES, EP300, EP300-AS1, EP400, EP400P1, EPB41L2, EPB41L4B, EPC1, EPC1-AS1, EPC2, EPCIP-AS1, EPDR1, EPG5,
EPHA1, EPHA10, EPHA3, EPHB1, EPHB3, EPHB4, EPHB6, EPHX1, EPM2AIP1, EPN1, EPN2, EPO, EPOR, EPPIN, EPRS1, EPS15, EPS15L1, EPS8L1, EPSTI1, EPX, ERAL1, ERAP2, ERAS, ERBB2, ERBB3,
ERBIN, ERC1, ERC2, ERCC1, ERCC3, ERCC4, ERCC5, ERCC6, ERCC6L2, ERCC6L2-AS1, ERF, ERFE, ERG28, ERGIC2, ERGIC3, ERI1, ERI2, ERICH1, ERICH3, ERICH6, ERICH6-AS1, ERLIN1, ERLIN2, ERMARD, ERMN,
ERMP1, ERO1B, ERP29, ERRFI1, ERVK3-1, ESAM, ESAM-AS1, ESCO1, ESF1, ESPL1, ESPN, ESPNL, ESR1, ESR2, ESRP1, ESRRA, ESS2, ESYT1, ESYT2, ETAA1, ETFA, ETFBKMT, ETFDH, ETFRF1, ETNK1,
ETS1, ETS2, ETV2, ETV5, ETV6, EVI2A, EVI5, EVI5L, EVL, EWSR1P2, EXD1, EXD2, EXD3, EXO1, EXO5, EXOC1, EXOC2, EXOC3, EXOC3L1, EXOC4, EXOC7, EXOC8, EXOG, EXOSC1, EXOSC10,
EXOSC3, EXOSC4, EXOSC6, EXOSC7, EXOSC8, EXOSC9, EXT1, EXT2, EXTL3, EXTL3-AS1, EYA1, EYA2, EYA3, EZH1, EZH2, EZR, F12, F13A1, F2R, F2RL1, F2RL3, F5, F8, FA2H, FAABTP,
FAAH2, FAAP100, FAAP20, FAAP24, FABP5, FABP5P3, FABP5P5, FADS1, FADS3, FAF1, FAF2, FAH, FAHD2A, FAM107B, FAM110A, FAM111A, FAM111A-DT, FAM114A1, FAM114A2, FAM117B, FAM124A, FAM131C, FAM133B, FAM133GP, FAM135A,
FAM13A, FAM13B, FAM149B1, FAM151B, FAM151B-DT, FAM156A, FAM157A, FAM161A, FAM161B, FAM162A, FAM167A, FAM168A, FAM169A, FAM171A1, FAM171A2, FAM171B, FAM174C, FAM177B, FAM184A, FAM185A, FAM187A, FAM193A, FAM193B, FAM199X, FAM204A,
FAM209A, FAM218A, FAM21EP, FAM220A, FAM221A, FAM222A, FAM222B, FAM225A, FAM225B, FAM227A, FAM227B, FAM228B, FAM229A, FAM229B, FAM241B, FAM24B, FAM3C, FAM43A, FAM50A, FAM50B, FAM53A, FAM53B, FAM66B, FAM66C, FAM76A,
FAM76B, FAM78A, FAM78B, FAM81A, FAM86B3P, FAM86C2P, FAM86DP, FAM86EP, FAM86JP, FAM88B, FAM89B, FAM8A1, FAN1, FANCA, FANCB, FANCD2, FANCE, FANCI, FANCM, FAR1, FAR2, FAR2-AS1, FAR2P2, FAR2P3, FARP1,
FARP2, FASLG, FASN, FASTK, FASTKD1, FASTKD4, FASTKD5, FAT1, FAT3, FAU, FAUP4, FAXC, FBF1, FBH1, FBL, FBLN5, FBRS, FBRSL1, FBXL12, FBXL18, FBXL19, FBXL19-AS1, FBXL2, FBXL20, FBXL3,
FBXL5, FBXL7, FBXL8, FBXL9P, FBXO15, FBXO16, FBXO17, FBXO2, FBXO21, FBXO22, FBXO24, FBXO25, FBXO28, FBXO3, FBXO33, FBXO34, FBXO34-AS1, FBXO38, FBXO4, FBXO41, FBXO42, FBXO43, FBXO44, FBXO45, FBXO46,
FBXO6, FBXO7, FBXO8, FBXO9, FBXW11, FBXW2, FBXW5, FBXW7, FBXW8, FBXW9, FCAMR, FCER2, FCF1, FCF1P4, FCGRT, FCHO1, FCHO2, FCHSD2, FCMR, FCRL2, FCRL3-AS1, FCRL4, FCRL5, FCRL6, FCSK,
FDPS, FDPSP9, FDX1, FDX2, FDXACB1, FDXR, FEM1A, FEM1AP2, FENDRR, FER, FER1L4, FERMT2, FERRY3, FEZ2, FGD4, FGD6, FGF11, FGF12-AS1, FGF13, FGF14, FGF14-AS2, FGF18, FGF19, FGF22, FGF7,
FGF8, FGF9, FGFBP2, FGFR1, FGFR2, FGFR3P6, FGFR4, FGFRL1, FGGY, FGL2, FH, FHAD1, FHDC1, FHIP1A, FHIP1A-DT, FHIP2A, FHIP2B, FHIT, FHL1, FHL1P1, FHL2, FHL3, FHOD3, FIBCD1, FIBP,
FILIP1L, FIRRE, FITM2, FIZ1, FJX1, FKBP10, FKBP11, FKBP1A, FKBP2, FKBP3, FKBP4, FKBP7, FKBP8, FKBP9, FKBPL, FKRP, FKTN, FKTN-AS1, FLAD1, FLG-AS1, FLI1, FLII, FLJ13224, FLJ30679, FLJ33534,
FLJ38576, FLJ46284, FLNA, FLNB, FLOT1, FLRT3, FLT3LG, FLT4, FLVCR1, FLVCR1-DT, FLVCR2, FMC1, FMC1-LUC7L2, FMNL1, FMNL2, FMNL3, FMO4, FMO5, FMO6P, FMOD, FMR1, FMR1-AS1, FN3KRP, FNBP1, FNDC1,
FNDC11, FNDC3A, FNDC3B, FNDC5, FNIP1, FNTB, FO704657.1, FOCAD, FOS, FOSL1, FOSL2, FOXA1, FOXA3, FOXD1, FOXJ1, FOXK1, FOXK2, FOXL1, FOXN2, FOXN3, FOXN3-AS1, FOXO1, FOXO3, FOXO4, FOXP1,
FOXP4-AS1, FOXRED1, FOXRED2, FP325330.3, FPGS, FPGT, FPGT-TNNI3K, FRA10AC1, FRAS1, FREM2, FRG1, FRG1-DT, FRG1BP, FRG1CP, FRG1HP, FRMD3, FRMD4B, FRMD5, FRMD6, FRMD6-AS1, FRMPD1, FRMPD4, FRRS1, FRS2, FRS3,
FRY, FRYL, FSAF1, FSCN1, FSD1, FSD1L, FSD2, FSIP2, FST, FSTL1, FSTL3, FSTL4, FTCD, FTCDNL1, FTH1, FTO, FTSJ1, FTSJ3, FTX, FUBP1, FUCA1, FUCA2, FUNDC1, FUNDC2, FUOM,
FURIN, FUT4, FUT8, FUZ, FXN, FXR1, FXR2, FXYD5, FXYD6, FXYD7, FYCO1, FYN, FYRD1, FYTTD1, FZD4, FZD4-DT, FZD5, FZD6, FZD7, FZD8, FZD9, FZR1, G2E3, G3BP1, G3BP2,
G6PC3, G6PD, GAB1, GAB2, GABARAP, GABARAPL2, GABBR1, GABBR2, GABPB2, GABRA5, GAD1, GADD45A, GADD45B, GADL1, GAK, GAL3ST1, GALC, GALE, GALK1, GALK2, GALM, GALNS, GALNT1, GALNT10, GALNT11,
GALNT12, GALNT14, GALNT15, GALNT16, GALNT18, GALNT2, GALNT4, GALNT5, GALNT6, GALNT8, GALNTL6, GALT, GAMT, GAN, GANAB, GAPDHP16, GAPDHP50, GAPVD1, GAR1, GAR1-DT, GAREM1, GAREM2, GARIN5A, GARNL3, GARS1,
GAS1RR, GAS2, GAS2L1, GAS7, GASK1B, GASK1B-AS1, GATA3, GATA3-AS1, GATA4, GATA6, GATA6-AS1, GATAD1, GATAD2A, GATAD2B, GATB, GATC, GATM, GBA1, GBA1LP, GBA2, GBP1, GBP2, GBP5, GBX1, GBX2,
GBX2-AS1, GCA, GCAT, GCAWKR, GCC1, GCC2, GCDH, GCFC2, GCGR, GCH1, GCLC, GCLM, GCNT1, GCSAM, GCSH, GDA, GDAP1, GDE1, GDF15, GDF5, GDF7, GDF9, GDNF, GDPD1, GDPD3,
GDPD5, GDPGP1, GEM, GEMIN2, GEMIN4, GEMIN7, GEMIN8, GET1, GET4, GFAP, GFER, GFI1, GFI1B, GFM1, GFM2, GFOD1, GFOD2, GFOD3P, GFRA2, GGA1, GGA2, GGA3, GGACT, GGCTP1, GGCX,
GGH, GGNBP2, GGPS1, GGT7, GH1, GH2, GHDC, GHITM, GHR, GHRHR, GHRL, GHRLOS, GID4, GIGYF1, GIGYF2, GIHCG, GIMAP1, GIMAP1-GIMAP5, GIMAP2, GIMAP6, GINM1, GINS1, GINS4, GIPC1, GIPC2,
GIRGL, GIT1, GJA1, GJB6, GJC3, GK, GK5, GKAP1, GLA, GLB1, GLB1L, GLB1L3, GLCCI1, GLDC, GLG1, GLI1, GLI2, GLI3, GLI4, GLIDR, GLIPR1L1, GLIPR1L2, GLIPR2, GLIS2, GLIS2-AS1,
GLIS3, GLMN, GLMP, GLOD4, GLOD5, GLRA2, GLRA3, GLRX2, GLRX3, GLT1D1, GLT8D1, GLTP, GLUD1, GLUD1P2, GLUD2, GLYATL1-AS1, GLYR1, GM2A, GMCL1, GMDS, GMEB2, GMIP, GMNN, GMPPB, GMPS,
GMPSP1, GNA12, GNA13, GNA14, GNA14-AS1, GNA15-DT, GNAI1, GNAI2, GNAI3, GNAS, GNAS-AS1, GNAT1, GNAZ, GNB1, GNB1-DT, GNB3, GNB4, GNB5, GNG7, GNGT2, GNL1, GNL2, GNL3, GNL3L, GNPDA1,
GNPDA2, GNPNAT1, GNPTAB, GNPTG, GNRHR2, GOLGA1, GOLGA2, GOLGA4-AS1, GOLGA5, GOLGA6A, GOLGA8B, GOLGA8M, GOLGB1, GOLM2, GOLT1A, GON4L, GON7, GORASP1, GORASP2, GOSR1, GOT1, GOT1-DT, GOT2, GP1BA, GPAA1,
GPALPP1, GPAM, GPAT4, GPATCH1, GPATCH11, GPATCH2, GPATCH2L, GPBP1, GPBP1L1, GPC5, GPCPD1, GPD1L, GPD2, GPER1, GPHN, GPHRA, GPHRB, GPI, GPKOW, GPLD1, GPM6A, GPN1, GPN2, GPN3, GPNMB,
GPR107, GPR108, GPR137, GPR141, GPR149, GPR155, GPR156, GPR157, GPR160, GPR162, GPR17, GPR171, GPR176, GPR176-DT, GPR18, GPR183, GPR19, GPR3, GPR35, GPR37, GPR89P, GPRASP1, GPRC5A, GPRC5B, GPRC5C,
GPRIN1, GPS2, GPSM3, GPX4, GPX7, GPX8, GRAMD1A, GRAMD1B, GRAMD1C, GRAMD2A, GRAMD2B, GRAP2, GRASLND, GRB10, GRB2, GREB1L, GREB1L-DT, GRHL1, GRHL2, GRIA1, GRIA4, GRID1, GRIFIN, GRIK4, GRIN2A,
GRIN2B, GRIN2C, GRIN3A, GRIN3B, GRIPAP1, GRK2, GRK5, GRK6, GRM1, GRM2, GRM5, GRM5P1, GRM7-AS3, GRM8, GRN, GRPEL1, GRPR, GRSF1, GRWD1, GS1-24F4.2, GSAP, GSDMA, GSDMD, GSDME, GSE1,
GSG1L, GSK3A, GSK3B-DT, GSKIP, GSN, GSPT1, GSR, GSS, GSTA1, GSTA2, GSTA4, GSTM1, GSTM2, GSTM4, GSTO2, GSTP1, GTF2A2, GTF2B, GTF2E1, GTF2E2, GTF2F1, GTF2H1, GTF2H2C, GTF2H3, GTF2I,
GTF2IP1, GTF2IP12, GTF2IP4, GTF2IRD1, GTF2IRD1P1, GTF2IRD2B, GTF3C2, GTF3C2-AS2, GTF3C3, GTF3C5, GTPBP1, GTPBP3, GTPBP4, GTPBP8, GTSE1, GTSE1-DT, GUCY1B1, GUCY1B2, GUCY2D, GUF1, GUK1, GULP1, GUSB, GUSBP1, GUSBP11,
GUSBP2, GUSBP5, GXYLT1, GXYLT1P5, GYG1, GYS1, GZF1, GZMB, H1-10, H1-2, H1-3, H1-4, H1-5, H1-9P, H2AC12, H2AC14, H2AC16, H2AC17, H2AC21, H2AC4, H2AX, H2AZ1, H2AZ2-DT, H2BC12, H2BC14,
H2BC16P, H2BC17, H2BC18, H2BC26, H2BC4, H2BC5, H2BC6, H3-3A, H3-3B, H3C1, H3C10, H3C11, H3C12, H3C13, H3C4, H3C9P, H3P1, H3P15, H3P32, H3P34, H3P41, H3P42, H3P43, H3P7, H3P9,
H4C11, H4C12, H4C13, H4C16, H4C2, H4C3, H4C4, H4C5, HAAO, HABP4, HACD1, HACE1, HACL1, HACL2, HADH, HADHA, HAGH, HAPLN1, HAPLN2, HAPSTR1, HAR1B, HARBI1, HAS3, HASPIN, HAUS2,
HAUS5, HAUS5-DT, HAUS7, HAUS8, HAVCR2, HAX1, HBEGF, HBQ1, HBS1L, HCAR3, HCCS-DT, HCFC1-AS1, HCFC1R1, HCG18, HCG20, HCG25, HCG27, HCG9, HCK, HCN1, HCN3, HCP5, HCRTR1, HDAC10, HDAC11,
HDAC11-AS1, HDAC2, HDAC4, HDAC4-AS1, HDAC5, HDAC6, HDAC7, HDAC8, HDAC9, HDDC3, HDGF, HDGFL2, HDGFL3, HDHD3, HDLBP, HEATR5A, HEATR5A-DT, HEBP2, HECA, HECTD1, HECTD2, HECTD4, HECW1, HECW2, HEG1,
HELQ, HELZ, HEMK1, HEMK2, HERC2, HERC2P9, HERC3, HERC5, HERC6, HERPUD1, HERPUD2, HERPUD2-AS1, HES6, HESX1, HEXA, HEXA-AS1, HEXB, HEXD, HEY1, HEY2, HEYL, HFM1, HGFAC, HGH1, HGS,
HHEX, HHIP, HHIP-AS1, HIBADH, HIBCH, HIC1, HID1, HIF1A, HIF1A-AS3, HIF1AN, HIGD1A, HIGD1C, HIGD2B, HIKESHI, HINT1, HINT2, HINT3, HIP1, HIPK1, HIPK1-AS1, HIPK2, HIPK3, HIRA, HIRIP3, HIVEP1,
HIVEP3, HJURP, HLA-DMA, HLA-DMB, HLA-DOA, HLA-DPA1, HLA-DQA1, HLA-DQB1, HLA-DRB6, HLCS, HLF, HLTF, HM13, HM13-AS1, HM13-IT1, HMBOX1, HMCN1, HMG20A, HMG20B, HMGA1, HMGA2-AS1, HMGB1, HMGB3, HMGB3P22, HMGB4,
HMGCR, HMGCS1, HMGN1, HMGN1P6, HMGN3, HMGN3-AS1, HMGN5, HMGXB3, HMGXB4, HMOX1, HMOX2, HMSD, HMX2, HNF4A-AS1, HNRNPA0, HNRNPA2B1, HNRNPA3, HNRNPD, HNRNPF, HNRNPK, HNRNPL, HNRNPLL, HNRNPM, HNRNPU, HNRNPUL1,
HOMER2, HOMER3, HOMEZ, HOOK2, HOPX, HOTAIRM1, HOXA1, HOXA10-AS, HOXA10-HOXA9, HOXA11-AS, HOXA13, HOXA4, HOXA5, HOXA6, HOXB5, HOXC10, HOXC5, HOXD10, HP1BP3, HPCA, HPCAL1, HPF1, HPGD, HPRT1, HPS4,
HPS5, HPS6, HPX, HRAS, HRK, HROB, HS1BP3, HS1BP3-IT1, HS3ST1, HS3ST2, HS3ST3B1, HS3ST5, HS6ST1, HSBP1, HSBP1L1, HSCB, HSD11B1-AS1, HSD11B1L, HSD11B2, HSD17B1, HSD17B1-AS1, HSD17B12, HSD17B14, HSD17B3-AS1, HSD17B4,
HSD17B6, HSD17B7, HSD17B7P2, HSD3B7, HSD52, HSDL1, HSF2, HSF2BP, HSP90AA1, HSP90AB1, HSPA13, HSPA14, HSPA2, HSPA2-AS1, HSPA4L, HSPA5-DT, HSPA6, HSPB1, HSPB6, HSPB9, HSPBAP1, HSPD1, HSPE1, HSPE1-MOB4, HSPG2,
HSPH1, HTATSF1, HTD2, HTR1A, HTR1E, HTR2A, HTR5A, HTR6, HTR7, HTR7P1, HTRA2, HTT, HTT-AS, HUNK, HUS1, HUWE1, HVCN1, HYAL2, HYAL3, HYCC1, HYI, HYI-AS1, HYOU1, HYPK, IAH1,
IARS1, IBA57, IBA57-DT, ICA1, ICA1L, ICAM3, ICE1, ICE2, ICMT, ICMT-DT, ID2, ID2-AS1, ID3, IDE, IDH1, IDH1-AS1, IDH3A, IDH3B, IDH3G, IDI2-AS1, IDO1, IDS, IDUA, IER2, IER3IP1,
IER5, IER5L, IFFO1, IFFO2, IFI16, IFI30, IFI35, IFI6, IFIT1, IFIT2, IFITM2, IFITM5, IFNAR1, IFNB1, IFNG, IFNWP19, IFRD1, IFRD2, IFT140, IFT172, IFT22, IFT25, IFT38, IFT43, IFT46,
IFT52, IFT54, IFT56, IFT57, IFT70A, IFT74, IFT74-AS1, IFT80, IFT81, IFT88, IGBP1, IGDCC4, IGF1, IGF1R, IGF2, IGF2-AS, IGF2BP3, IGF2R, IGFBP3, IGFBP6, IGFBPL1, IGFL4, IGFLR1, IGHD4-23, IGHG3,
IGHMBP2, IGHV1-18, IGHV1-2, IGHV1-24, IGHV1-3, IGHV1-45, IGHV1-46, IGHV1-67, IGHV1-69-2, IGHV3-63, IGHV7-27, IGHV7-34-1, IGHV7-4-1, IGHV7-81, IGHVII-60-1, IGKC, IGKV3OR22-2, IGKV4-1, IGKV6D-41, IGLV1-36, IGLV1-40, IGLV1-41, IGLV1-44, IGLV1-47, IGLV1-51,
IGLV11-55, IGLV2-23, IGLV3-19, IGLV3-21, IGLV3-32, IGLV4-3, IGLV4-60, IGLV4-69, IGLV6-57, IGLV7-43, IGLV7-46, IGLV9-49, IGLVIV-65, IGLVV-66, IGSF11, IGSF21, IGSF9, IKBKB, IKBKB-DT, IKZF1, IKZF2, IKZF3, IKZF4, IL10RA, IL10RB,
IL12A, IL12A-AS1, IL12B, IL12RB1, IL13, IL13RA1, IL13RA2, IL15, IL15RA, IL16, IL17D, IL17RB, IL17RD, IL18R1, IL19, IL1R1, IL1R2, IL1RAP, IL1RAPL1, IL1RAPL2, IL1RN, IL20, IL21R, IL23R, IL2RB,
IL32, IL34, IL4I1, IL6, IL6-AS1, IL6R, IL6R-AS1, IL6ST, IL7R, IL9R, ILDR1, ILDR2, ILF2, ILF3, ILF3-DT, ILKAP, ILRUN, IMMP2L, IMP3, IMP4, IMPA2, IMPACT, IMPDH1, IMPDH2, IMPG1,
INAVA, INF2, ING1, ING2, ING2-DT, ING4, ING5, INGX, INHBA, INHBA-AS1, INKA1, INKA2, INKA2-AS1, INO80B, INO80B-WBP1, INO80C, INO80D, INO80E, INPP1, INPP4A, INPP4B, INPP5A, INPP5D, INPP5E, INPP5F,
INPP5K, INSC, INSIG1, INSL6, INSM2, INSR, INSYN2A, INSYN2B, INTS1, INTS11, INTS13, INTS14, INTS15, INTS2, INTS3, INTS6, INTS6-AS1, INTS7, INTS8, INTS9, INTU, IPCEF1, IPO11, IPO13, IPO4,
IPO5, IPO7, IPO9, IPO9-AS1, IPPK, IQANK1, IQCC, IQCH, IQCH-AS1, IQCM, IQGAP1, IQGAP2, IQGAP3, IQSEC1, IRAG1-AS1, IRAG2, IRAK1, IRAK1BP1, IRAK2, IRAK4, IREB2, IRF1, IRF2, IRF2-DT, IRF2BP1,
IRF2BP2, IRF3, IRF4, IRF5, IRF7, IRF8, IRF9, IRGQ, IRS1, IRX6, ISCA1, ISCU, ISG20, ISG20L2, ISLR2, ISM1, ISOC1, IST1, ISY1, ISY1-RAB43, ISYNA1, ITFG1, ITFG2-AS1, ITGA1, ITGA10,
ITGA2B, ITGA3, ITGA4, ITGA5, ITGA6, ITGA8, ITGA9, ITGAL, ITGAM, ITGB1, ITGB1-DT, ITGB2, ITGB2-AS1, ITGB3, ITGB3BP, ITGB4, ITGB5, ITGB6, ITGB7, ITGB8, ITGB8-AS1, ITIH1, ITIH5, ITK, ITLN2,
ITM2A, ITM2C, ITPK1, ITPKA, ITPKB, ITPKB-IT1, ITPR1, ITPR2, ITPRID1, ITPRID2, ITPRIPL2, ITSN2, IVNS1ABP, IWS1, IZUMO1, IZUMO4, JADE1, JADE2, JADE3, JAG1, JAG2, JAK2, JAK3, JAKMIP1, JAKMIP1-DT,
JAKMIP2-AS1, JARID2, JARID2-AS1, JCHAIN, JMJD1C, JMJD4, JMJD6, JMJD7, JMJD7-PLA2G4B, JMJD8, JOSD2, JPH3, JPT1, JPT2, JPX, JRKL, JSRP1, JUN, JUND, JUP, KALRN, KANK1, KANK3, KANSL1, KANSL1-AS1,
KANSL2, KANSL3, KANTR, KARS1, KASH5, KAT14, KAT2A, KAT2B, KAT5, KAT6A, KAT6B, KAT8, KATNA1, KATNB1, KATNBL1, KAZALD1, KBTBD11-OT1, KBTBD2, KBTBD3, KBTBD4, KBTBD6, KBTBD6-DT, KBTBD7, KCNA1, KCNA2,
KCNAB1, KCNAB1-AS2, KCNAB2, KCNB1, KCNC3, KCND1, KCNF1, KCNH1, KCNH3, KCNH4, KCNH6, KCNH8, KCNIP2, KCNIP2-AS1, KCNIP3, KCNIP4, KCNJ11, KCNJ2, KCNJ2-AS1, KCNJ5-AS1, KCNJ6, KCNK10, KCNK12, KCNK5, KCNK7,
KCNN2, KCNN3, KCNQ2, KCNQ5, KCNS2, KCNT1, KCNV1, KCP, KCTD1, KCTD10, KCTD11, KCTD12, KCTD14, KCTD15, KCTD17, KCTD18, KCTD19, KCTD21-AS1, KCTD3, KCTD4, KCTD5, KCTD6, KCTD7, KCTD8, KCTD9,
KDELR1, KDELR3, KDM1A, KDM2A, KDM2B, KDM3A, KDM3B, KDM4C, KDM4D, KDM5A, KDM5B, KDM5C, KDM5D, KDM6B, KDM8, KDSR, KDSR-DT, KEAP1, KGD4, KHDC1, KHDC1-AS1, KHDC1L, KHDC4, KHDRBS2, KHDRBS3,
KHK, KHNYN, KIAA0232, KIAA0319, KIAA0319L, KIAA0513, KIAA0930, KIAA1143, KIAA1191, KIAA1191P1, KIAA1328, KIAA1549, KIAA1586, KIAA1671, KIAA1958, KIAA2012, KIF13A, KIF14, KIF15, KIF17, KIF18B, KIF1A, KIF1B, KIF20B, KIF21A,
KIF22, KIF23, KIF23-AS1, KIF2A, KIF3A, KIF3C, KIF5A, KIF5C, KIF6, KIF7, KIFAP3, KIFBP, KIFC1, KIFC2, KIFC3, KIR3DX1, KIRREL3, KIRREL3-AS3, KITLG, KIZ, KLC1, KLC2, KLC4, KLF11, KLF13,
KLF14, KLF2, KLF2-DT, KLF2P2, KLF3, KLF4, KLF5, KLF6, KLF7, KLHDC2, KLHDC3, KLHDC4, KLHDC8B, KLHDC9, KLHL11, KLHL12, KLHL13, KLHL17, KLHL2, KLHL20, KLHL21, KLHL22, KLHL24, KLHL26, KLHL27,
KLHL29, KLHL3, KLHL35, KLHL36, KLHL5, KLHL6, KLHL7, KLK2, KLLN, KLRD1, KLRG1, KLRK1, KMO, KMT2B, KMT2C, KMT2D, KMT5A, KMT5B, KMT5C, KNL1, KNSTRN, KPNA1, KPNA2, KPNA4, KPNA5,
KPNB1, KPNB1-DT, KPTN, KRABD2, KRABD3, KRABD4, KRABD5, KRCC1, KRI1, KRR1, KRT13, KRT7, KRT8, KRT8P12, KRT8P3, KRTAP5-14P, KRTAP5-5, KRTCAP2, KRTCAP3, KRTDAP, KSR1, KSR2, KY, KYAT1, KYNU,
L2HGDH, L3HYPDH, L3MBTL1, L3MBTL2, L3MBTL4, LACTB, LACTB2-AS1, LAMA3, LAMA4, LAMA5, LAMA5-AS1, LAMB2, LAMC2, LAMC3, LAMP1, LAMP2, LAMP3, LAMTOR2, LAMTOR3, LAMTOR5, LAMTOR5-AS1, LANCL1, LAPTM4A, LAPTM4B, LARGE-AS1,
LARGE1, LARGE1-AS1, LARP1, LARP4, LARP4B, LARP4B-DT, LARP6, LARP7, LARS1, LARS2, LAS1L, LATS2, LAX1, LBH, LBHD1, LBX2, LCA5L, LCAT, LCDR, LCE3A, LCLAT1, LCMT1, LCMT1-AS1, LCN15, LCN8,
LCOR, LCORL, LCP1, LCP2, LCT-AS1, LDAF1, LDAH, LDB1, LDC1P, LDHA, LDHC, LDLR, LDLRAD3, LDLRAD4, LDLRAP1, LEF1-AS1, LEFTY1, LEMD1, LEMD2, LEMD3, LENEP, LENG8, LENG8-AS1, LEO1, LEPR,
LEPROT, LERFS, LETM2, LETMD1, LGALS3, LGALS9C, LGALSL, LGI1, LGI4, LGMN, LGR6, LHB, LHFPL2, LHPP, LHX2, LIAS, LIAT1, LIG1, LIG3, LIG4, LILRB1, LIMA1, LIMCH1, LIMD1, LIMD2,
LIME1, LIMK1, LIMK2, LIMS1, LIMS2, LIN28B-AS1, LIN37, LIN54, LIN7B, LIN7C, LINC-PINT, LINC00158, LINC00173, LINC00184, LINC00200, LINC00222, LINC00229, LINC00240, LINC00327, LINC00339, LINC00355, LINC00424, LINC00426, LINC00466, LINC00471,
LINC00494, LINC00513, LINC00539, LINC00574, LINC00578, LINC00605, LINC00609, LINC00620, LINC00635, LINC00652, LINC00654, LINC00662, LINC00664, LINC00665, LINC00667, LINC00680, LINC00682, LINC00850, LINC00853, LINC00863, LINC00869, LINC00871, LINC00877, LINC00881, LINC00886,
LINC00910, LINC00922, LINC00926, LINC00933, LINC00937, LINC00954, LINC00973, LINC01003, LINC01010, LINC01011, LINC01018, LINC01038, LINC01074, LINC01087, LINC01091, LINC01116, LINC01124, LINC01128, LINC01140, LINC01145, LINC01152, LINC01159, LINC01162, LINC01168, LINC01191,
LINC01215, LINC01227, LINC01229, LINC01251, LINC01258, LINC01259, LINC01260, LINC01266, LINC01275, LINC01278, LINC01280, LINC01285, LINC01307, LINC01317, LINC01322, LINC01336, LINC01339, LINC01347, LINC01353, LINC01359, LINC01366, LINC01381, LINC01399, LINC01409, LINC01410,
LINC01426, LINC01431, LINC01435, LINC01451, LINC01483, LINC01485, LINC01500, LINC01503, LINC01506, LINC01511, LINC01527, LINC01531, LINC01547, LINC01550, LINC01558, LINC01569, LINC01572, LINC01600, LINC01609, LINC01623, LINC01625, LINC01629, LINC01630, LINC01671, LINC01679,
LINC01686, LINC01703, LINC01748, LINC01775, LINC01780, LINC01802, LINC01825, LINC01829, LINC01833, LINC01844, LINC01849, LINC01852, LINC01856, LINC01864, LINC01871, LINC01890, LINC01902, LINC01919, LINC01923, LINC01924, LINC01962, LINC01963, LINC01970, LINC01990, LINC02018,
LINC02028, LINC02029, LINC02032, LINC02068, LINC02090, LINC02093, LINC02118, LINC02128, LINC02166, LINC02168, LINC02175, LINC02179, LINC02181, LINC02193, LINC02227, LINC02236, LINC02245, LINC02256, LINC02259, LINC02268, LINC02273, LINC02274, LINC02280, LINC02281, LINC02289,
LINC02303, LINC02324, LINC02352, LINC02363, LINC02366, LINC02371, LINC02372, LINC02391, LINC02418, LINC02453, LINC02454, LINC02458, LINC02471, LINC02498, LINC02522, LINC02525, LINC02541, LINC02552, LINC02569, LINC02579, LINC02593, LINC02608, LINC02609, LINC02610, LINC02614,
LINC02615, LINC02642, LINC02684, LINC02685, LINC02688, LINC02709, LINC02716, LINC02724, LINC02733, LINC02739, LINC02749, LINC02757, LINC02762, LINC02764, LINC02777, LINC02798, LINC02800, LINC02823, LINC02846, LINC02851, LINC02863, LINC02870, LINC02872, LINC02875, LINC02889,
LINC02898, LINC02901, LINC02909, LINC02944, LINC02965, LINC02980, LINC02981, LINC02983, LINC02985, LINC02987, LINC03009, LINC03011, LINC03013, LINC03021, LINC03034, LINC03040, LINC03050, LINC03051, LINC03052, LINC03053, LINC03062, LINC03100, LINC03103, LINC03143, LINC03146,
LINC03235, LINGO1, LINGO1-AS2, LIPC, LIPH, LIPT1, LIPT2, LITAF, LIX1, LIX1L-AS1, LL0XNC01-250H12.3, LLGL1, LLGL2, LLPH, LLPH-DT, LMAN1L, LMBR1, LMBR1L, LMBRD1, LMBRD2, LMF1, LMF2, LMLN, LMNA, LMNB1,
LMNB1-DT, LMNB2, LMO1, LMO3, LMO4, LMO7, LMTK1, LMTK2, LMTK3, LNC-LBCS, LNCATV, LNCOC1, LNCTAM34A, LNPEP, LNX1, LOC100128093, LOC100128293, LOC100128770, LOC100130357, LOC100130612, LOC100131041, LOC100287290, LOC100288637, LOC100419016, LOC100420514,
LOC100422399, LOC100505942, LOC100506474, LOC100507250, LOC100507562, LOC100652758, LOC100996437, LOC100996660, LOC101060067, LOC101927018, LOC101927259, LOC101927269, LOC101927344, LOC101927410, LOC101927413, LOC101927468, LOC101927687, LOC101927702, LOC101927708, LOC101927822, LOC101927839, LOC101927847, LOC101928008, LOC101928266, LOC101928295,
LOC101928499, LOC101928796, LOC101928893, LOC101928965, LOC101929408, LOC101929488, LOC101929566, LOC101929609, LOC101929657, LOC101929698, LOC102723324, LOC102723690, LOC102723971, LOC102724087, LOC102724159, LOC105369147, LOC105369167, LOC105369306, LOC105369728, LOC105369885, LOC105370061, LOC105370103, LOC105370460, LOC105370532, LOC105370777,
LOC105370792, LOC105370921, LOC105370969, LOC105371083, LOC105371240, LOC105371430, LOC105371712, LOC105371734, LOC105371773, LOC105371789, LOC105372165, LOC105372244, LOC105372295, LOC105372316, LOC105372480, LOC105372524, LOC105372705, LOC105373496, LOC105374235, LOC105374308, LOC105374524, LOC105374971, LOC105375614, LOC105375861, LOC105375875,
LOC105376060, LOC105376314, LOC105376805, LOC105376892, LOC105376944, LOC105377043, LOC105377329, LOC105378289, LOC105378933, LOC105379342, LOC105379350, LOC107984851, LOC107984948, LOC107985122, LOC107985792, LOC107986277, LOC107986375, LOC107987282, LOC112268032, LOC124900175, LOC124900192, LOC124900193, LOC124900217, LOC124900269, LOC124900270,
LOC124900275, LOC124900316, LOC124900333, LOC124900339, LOC124900352, LOC124900370, LOC124900372, LOC124900375, LOC124900406, LOC124900414, LOC124900421, LOC124900452, LOC124900473, LOC124900558, LOC124900559, LOC124900562, LOC124900637, LOC124900886, LOC124901355, LOC124901405, LOC124901582, LOC124902108, LOC124902280, LOC124902828, LOC124902860,
LOC124902888, LOC124902923, LOC124903031, LOC124903372, LOC124903398, LOC124903436, LOC124903667, LOC124903670, LOC124903852, LOC124903931, LOC124904154, LOC124904411, LOC124904478, LOC124904522, LOC124904542, LOC124904544, LOC124904613, LOC124904631, LOC124904769, LOC124904795, LOC124904890, LOC124904917, LOC124904963, LOC124904983, LOC124905067

Factor: STAG1 (STAG1 cohesin complex component)
